# phosphopyruvate hydratase complex (GO:0000015)

Organism: Homo sapiens
Source: miEAA, GO Annotations indirect mature

microRNAs (36):
- hsa-miR-1250-3p
- hsa-miR-125a-5p
- hsa-miR-1260b
- hsa-miR-143-3p
- hsa-miR-153-5p
- hsa-miR-181d-5p
- hsa-miR-18a-3p
- hsa-miR-190a-5p
- hsa-miR-190b-5p
- hsa-miR-204-5p
- hsa-miR-222-3p
- hsa-miR-3177-3p
- hsa-miR-3201
- hsa-miR-34c-3p
- hsa-miR-3609
- hsa-miR-3614-5p
- hsa-miR-374a-3p
- hsa-miR-378a-3p
- hsa-miR-382-3p
- hsa-miR-4496
- hsa-miR-4708-5p
- hsa-miR-4754
- hsa-miR-4770
- hsa-miR-4791
- hsa-miR-484
- hsa-miR-548ah-5p
- hsa-miR-6088
- hsa-miR-615-3p
- hsa-miR-6500-3p
- hsa-miR-6755-5p
- hsa-miR-6850-5p
- hsa-miR-744-5p
- hsa-miR-8065
- hsa-miR-92a-3p
- hsa-miR-93-3p
- hsa-miR-99b-5p
